cranial ganglion development (GO:0061550)
Rattus norvegicus, miEAA, GO Annotations indirect mature

microRNAs (1):
rno-miR-200a-3p
